# piRNA binding (GO:0034584)

Organism: Homo sapiens
Source: miEAA, GO Annotations indirect mature

microRNAs (66):
- hsa-miR-8073
- hsa-miR-335-5p
- hsa-miR-222-3p
- hsa-miR-6501-5p
- hsa-miR-6888-3p
- hsa-miR-93-3p
- hsa-miR-4423-5p
- hsa-miR-1976
- hsa-miR-452-3p
- hsa-miR-1304-3p
- hsa-miR-3064-5p
- hsa-miR-6727-3p
- hsa-miR-93-5p
- hsa-miR-129-5p
- hsa-miR-221-5p
- hsa-miR-593-5p
- hsa-miR-664a-5p
- hsa-miR-4795-5p
- hsa-miR-106b-5p
- hsa-miR-4722-3p
- hsa-miR-20a-5p
- hsa-miR-548ap-3p
- hsa-miR-8055
- hsa-miR-8485
- hsa-miR-744-3p
- hsa-miR-4639-3p
- hsa-miR-515-3p
- hsa-miR-1250-3p
- hsa-miR-19b-3p
- hsa-miR-4775
- hsa-miR-1267
- hsa-miR-3672
- hsa-miR-526b-3p
- hsa-miR-590-3p
- hsa-miR-6072
- hsa-miR-660-3p
- hsa-miR-3126-3p
- hsa-miR-520h
- hsa-miR-519d-3p
- hsa-miR-6791-3p
- hsa-miR-3120-5p
- hsa-miR-455-5p
- hsa-miR-548aa
- hsa-miR-548t-3p
- hsa-miR-4794
- hsa-miR-4294
- hsa-miR-6794-3p
- hsa-miR-6829-3p
- hsa-miR-6891-3p
- hsa-miR-519e-3p
- hsa-miR-3616-5p
- hsa-miR-520g-3p
- hsa-miR-149-5p
- hsa-miR-3664-5p
- hsa-miR-573
- hsa-miR-367-5p
- hsa-miR-20b-5p
- hsa-miR-124-3p
- hsa-miR-106a-5p
- hsa-miR-497-3p
- hsa-miR-6864-3p
- hsa-miR-6504-5p
- hsa-miR-6747-3p
- hsa-miR-17-5p
- hsa-miR-33b-3p
- hsa-miR-153-5p
